Disease: SEDOHEPTULOKINASE DEFICIENCY
Species: Homo sapiens
Database: Rat Genome Database disease ontology annotations
Description: An autosomal recessive inborn error of metabolism characterized by increased urinary erythritol and sedoheptulose. (OMIM)
Identifier: DOID:9001808
Synonyms: ISOLATED SEDOHEPTULOKINASE DEFICIENCY; SHPKD
Parent terms: is a inherited metabolic disorder
Evidence codes: IAGP association of genotype and phenotype

Genes annotated directly (1):
- SHPK (sedoheptulokinase): IAGP from ClinVar; IAGP from OMIM; IAGP from ClinVar PMID:25647543; 1 more
